Organism: Homo sapiens
Source: Harmonizome dataset GeneRIF Biological Term Annotations
Set type: biological term
Association: gene-biological term associations from literature-supported statements describing functions of genes
Measurement: association by literature curation

Genes (129):
- MPZ (myelin protein zero)
- MMP2 (matrix metallopeptidase 2)
- PINK1 (PTEN induced kinase 1)
- BSCL2 (BSCL2 lipid droplet biogenesis associated, seipin)
- CCDC88C (coiled-coil and HOOK domain protein 88C)
- APP (amyloid beta precursor protein)
- ALS2 (alsin Rho guanine nucleotide exchange factor ALS2)
- FLT3 (fms related receptor tyrosine kinase 3)
- KCNH2 (potassium voltage-gated channel subfamily H member 2)
- ADCY5 (adenylate cyclase 5)
- INHBA (inhibin subunit beta A)
- UCN (urocortin)
- ATP1A2 (ATPase Na+/K+ transporting subunit alpha 2)
- ACE (angiotensin I converting enzyme)
- MYOC (myocilin)
- APTX (aprataxin)
- POLG (DNA polymerase gamma, catalytic subunit)
- ZFYVE26 (zinc finger FYVE-type containing 26)
- SCNN1B (sodium channel epithelial 1 subunit beta)
- IL6 (interleukin 6)
- INSL3 (insulin like 3)
- CCL5 (C-C motif chemokine ligand 5)
- PQBP1 (polyglutamine binding protein 1)
- ACTC1 (actin alpha cardiac muscle 1)
- ABCA1 (ATP binding cassette subfamily A member 1)
- APOE (apolipoprotein E)
- TOP1 (DNA topoisomerase I)
- TOR1A (torsin family 1 member A)
- MMP28 (matrix metallopeptidase 28)
- FLG (filaggrin)
- ATP7A (ATPase copper transporting alpha)
- ATXN2 (ataxin 2)
- NOTCH1 (notch receptor 1)
- GJC2 (gap junction protein gamma 2)
- FBN1 (fibrillin 1)
- UGT1A1 (UDP glucuronosyltransferase family 1 member A1)
- GRP (gastrin releasing peptide)
- MAPT (microtubule associated protein tau)
- KL (klotho)
- ATP2A2 (ATPase sarcoplasmic/endoplasmic reticulum Ca2+ transporting 2)
- TOP2A (DNA topoisomerase II alpha)
- CRH (corticotropin releasing hormone)
- IFN1@ (interferon, type 1, cluster)
- CYP19A1 (cytochrome P450 family 19 subfamily A member 1)
- DNASE1 (deoxyribonuclease 1)
- AGTR1 (angiotensin II receptor type 1)
- OPA1 (OPA1 mitochondrial dynamin like GTPase)
- AR (androgen receptor)
- FANCG (FA complementation group G)
- NEFL (neurofilament light chain)
- SOD1 (superoxide dismutase 1)
- TCF7L2 (transcription factor 7 like 2)
- PLAC1 (placenta associated 1)
- PMM2 (phosphomannomutase 2)
- CACNA1A (calcium voltage-gated channel subunit alpha1 A)
- TGM3 (transglutaminase 3)
- NKX2-1 (NK2 homeobox 1)
- RHO (rhodopsin)
- NPM1 (nucleophosmin 1)
- LMNB1 (lamin B1)
- MTMR1 (myotubularin related protein 1)
- TWNK (twinkle mtDNA helicase)
- CP (ceruloplasmin)
- NHS (NHS actin remodeling regulator)
- TGFB1 (transforming growth factor beta 1)
- PTPRC (protein tyrosine phosphatase receptor type C)
- EGR2 (early growth response 2)
- CRP (C-reactive protein)
- TGFB2 (transforming growth factor beta 2)
- DMD (dystrophin)
- GPR143 (G protein-coupled receptor 143)
- ATP13A2 (ATPase cation transporting 13A2)
- TTR (transthyretin)
- MMP9 (matrix metallopeptidase 9)
- FABP3 (fatty acid binding protein 3)
- FBXO7 (F-box protein 7)
- THAP1 (THAP domain containing 1)
- SPAST (spastin)
- MET (MET proto-oncogene, receptor tyrosine kinase)
- ALG8 (ALG8 alpha-1,3-glucosyltransferase)
- HSPB1 (heat shock protein family B (small) member 1)
- ADCY8 (adenylate cyclase 8)
- TERT (telomerase reverse transcriptase)
- TP53 (tumor protein p53)
- KCNQ1 (potassium voltage-gated channel subfamily Q member 1)
- GALC (galactosylceramidase)
- SPG11 (SPG11 vesicle trafficking associated, spatacsin)
- S100B (S100 calcium binding protein B)
- PAX6 (paired box 6)
- CHM (CHM Rab escort protein)
- AAAS (aladin WD repeat nucleoporin)
- CSH1 (chorionic somatomammotropin hormone 1)
- GHR (growth hormone receptor)
- TNNT1 (troponin T1, slow skeletal type)
- CXCL8 (C-X-C motif chemokine ligand 8)
- HECW1 (HECT, C2 and WW domain containing E3 ubiquitin protein ligase 1)
- GFAP (glial fibrillary acidic protein)
- RARB (retinoic acid receptor beta)
- ATP2A1 (ATPase sarcoplasmic/endoplasmic reticulum Ca2+ transporting 1)
- MIF (macrophage migration inhibitory factor)
- PRNP (prion protein (Kanno blood group))
- TNF (tumor necrosis factor)
- PSEN1 (presenilin 1)
- NPPB (natriuretic peptide B)
- CLOCK (clock circadian regulator)
- PLA2G6 (phospholipase A2 group VI)
- WNT10A (Wnt family member 10A)
- PDIA3 (protein disulfide isomerase family A member 3)
- SHOX (SHOX homeobox)
- MT-TL1 (mitochondrially encoded tRNA leucine 1 (UUA/G))
- COQ2 (coenzyme Q2, polyprenyltransferase)
- GZMB (granzyme B)
- LRRK2 (leucine rich repeat kinase 2)
- GAA (alpha glucosidase)
- DMPK (DM1 protein kinase)
- SPG7 (SPG7 matrix AAA peptidase subunit, paraplegin)
- MX1 (MX dynamin like GTPase 1)
- GDAP1 (ganglioside induced differentiation associated protein 1)
- ATXN7 (ataxin 7)
- BEST1 (bestrophin 1)
- TARDBP (TAR DNA binding protein)
- SERPINE1 (serpin family E member 1)
- AXIN2 (axin 2)
- SELP (selectin P)
- FKRP (fukutin related protein)
- SHBG (sex hormone binding globulin)
- GNB3 (G protein subunit beta 3)
- GAD2 (glutamate decarboxylase 2)
- S100A4 (S100 calcium binding protein A4)

Gene list: signs
